Gene set: increased corneal curvature
Species: Homo sapiens
Database: Harmonizome dataset HPO Gene-Disease Associations
Description: An increase in the degree of curvature of the cornea compared to normal. (Human Phenotype Ontology, HP_0100692)
Link: http://compbio.charite.de/hpoweb/showterm?id=HP:0100692
Set type: phenotype
Association: gene-phenotype associations by mapping disease genes to disease phenotypes
Measurement: association by data aggregation

Genes (15):
- AIPL1 (AIP like 1 HSP90 co-chaperone)
- ANTXR1 (ANTXR cell adhesion molecule 1)
- COL3A1 (collagen type III alpha 1 chain)
- CRB1 (crumbs cell polarity complex component 1)
- CRX (cone-rod homeobox)
- GUCY2D (guanylate cyclase 2D, retinal)
- LMX1B (LIM homeobox transcription factor 1 beta)
- PIEZO2 (piezo type mechanosensitive ion channel component 2)
- PLOD1 (procollagen-lysine,2-oxoglutarate 5-dioxygenase 1)
- PRDM5 (PR/SET domain 5)
- RPE65 (retinoid isomerohydrolase RPE65)
- RPGRIP1 (RPGR interacting protein 1)
- SLC2A10 (solute carrier family 2 member 10)
- VSX1 (visual system homeobox 1)
- ZNF469 (zinc finger protein 469)
